adenoma sebaceum
Homo sapiens, Harmonizome dataset HPO Gene-Disease Associations

Link: http://compbio.charite.de/hpoweb/showterm?id=HP:0009720
Set type: phenotype
Association: gene-phenotype associations by mapping disease genes to disease phenotypes
Measurement: association by data aggregation

Genes (17):
- AKT1 (AKT serine/threonine kinase 1)
- HRAS (HRas proto-oncogene, GTPase)
- KLLN (killin, p53 regulated DNA replication inhibitor)
- KRAS (KRas proto-oncogene, GTPase)
- KRT17 (keratin 17)
- MEN1 (menin 1)
- MLH1 (mutL homolog 1)
- MSH2 (mutS homolog 2)
- MSH6 (mutS homolog 6)
- PIK3CA (phosphatidylinositol-4,5-bisphosphate 3-kinase catalytic subunit alpha)
- PLCD1 (phospholipase C delta 1)
- PTEN (phosphatase and tensin homolog)
- SDHB (succinate dehydrogenase complex iron sulfur subunit B)
- SDHC (succinate dehydrogenase complex subunit C)
- SDHD (succinate dehydrogenase complex subunit D)
- TSC1 (TSC complex subunit 1)
- TSC2 (TSC complex subunit 2)
